GO term: succinate transmembrane transporter activity
Species: Aspergillus nidulans FGSC A4
Database: Gene Ontology annotations
Description: Enables the transfer of succinate, the dianion of ethane dicarboxylic acid, from one side of a membrane to the other.
Identifier: GO:0015141
Parent terms: is a C4-dicarboxylate transmembrane transporter activity
Child terms with annotated genes: succinate:fumarate antiporter activity (1)
Aspect: molecular function
Evidence codes: IBA biological aspect of ancestor

Genes annotated directly (1):
- ANIA_06254 (protein dicA): enables, IBA

Further genes annotated to more specific terms (1):
ANIA_07287
